Transcription factor: REB1 (DNA-binding protein REB1)
Organism: Saccharomyces cerevisiae
Source: TFLink, small- and large-scale evidence

Targets (1168):
AAD16, AAR2, AAT2, ABD1, ABM1, ACB1, ACC1, ACL4, ACO1, ACO2, ACS1, ACT1, ADE12, ADE13, ADE2, ADK1, ADO1, ADP1, AFG3, AGP3, AHA1, AHC1, AIM17, AIM21, AIM25,
AIR2, ALA1, ALD2, ALD3, ALD5, ANB1, APA1, APE1, API2, APL4, APS1, AQR1, ARB1, ARC1, ARC15, ARF2, ARF3, ARG4, ARG5, ARG7, ARL1, ARO4, ARO8, ARP2, ARP3,
ARP7, ARX1, ASF1, ASI3, ASK1, ASP1, ATG1, ATG15, ATG18, ATG33, ATG40, ATG41, ATH1, ATP18, ATP23, ATP4, ATP5, ATX1, AUA1, AVL9, AVT2, AVT3, AVT6, BAT1, BBC1,
BCD1, BCY1, BDF2, BDH1, BDH2, BER1, BET3, BFR1, BFR2, BGL2, BIM1, BIT61, BLM10, BLS1, BMH2, BNA4, BNI1, BPH1, BRR6, BSC1, BUD21, BUD22, BUD27, BUD4, BUD7,
BXI1, BYE1, CAF130, CAF20, CAM1, CAN1, CAR1, CAT2, CAT8, CBC2, CBK1, CCL1, CCS1, CCT7, CCW12, CCW14, CCZ1, CDA2, CDC11, CDC12, CDC14, CDC19, CDC21, CDC27, CDC33,
CDC37, CDC39, CDC42, CDC5, CDC50, CDC53, CDC60, CDC9, CEF1, CFT1, CFT2, CHA1, CHS7, CIS1, CIS3, CIT2, CKS1, CLB2, CLB3, CLN2, CLP1, CMC2, CMK2, CNB1, CNL1,
COA4, COF1, COG3, COQ8, COR1, COS1, COS111, COS2, COS6, COS8, COX13, COX14, COX17, CPR1, CPR7, CRC1, CRP1, CSE1, CSE4, CSG2, CSL4, CSM2, CSM3, CSR1, CSR2,
CTH1, CTI6, CTR9, CUB1, CUP2, CWC2, CYB5, CYC1, CYC7, CYS3, CYT2, DAD1, DAL1, DAN1, DAN4, DAS1, DBP10, DBP2, DBP6, DCP2, DDR2, DED81, DFM1, DGR2, DIA1,
DID2, DIM1, DIN7, DIP2, DIS3, DLD1, DOC1, DOM34, DPH5, DPM1, DPP1, DPS1, DRS1, DSC3, DST1, DTR1, DUF1, DUR1, DUR3, DUS3, ECM1, ECM13, ECM2, ECM29, ECM32,
ECM38, EDC2, EDE1, EFB1, EFG1, EGD1, EHD3, ELO1, ELO2, ELO3, ELP6, EMC6, EMP24, EMP70, ENO1, ENP2, ENT1, ENV9, EPL1, ERB1, ERG10, ERG12, ERG13, ERG2, ERG26,
ERG28, ERG4, ERG6, ERG9, ERP2, ESBP6, ESL1, ESL2, EXO5, FAS1, FAS2, FAT1, FHN1, FKS3, FLC2, FLC3, FMP42, FMT1, FOL2, FPR2, FRA1, FRE2, FRE3, FRS2, FRT1,
FRT2, FSF1, FSH3, FUR4, FYV6, FYV7, FZO1, GAD1, GAL1, GAL10, GAL11, GAL83, GAP1, GAS5, GCD1, GCD11, GCD6, GCG1, GCR1, GCR2, GCS1, GCV2, GCV3, GCY1, GDA1,
GDH2, GDH3, GDI1, GEA2, GEP3, GET2, GFA1, GIP4, GIR2, GIS1, GIS3, GLC8, GLK1, GLN1, GLN3, GLO2, GLY1, GND1, GNP1, GON7, GOS1, GOT1, GPA2, GPB1, GPI12,
GPI18, GPP2, GRE1, GRR1, GSP1, GSY1, GTB1, GTS1, GUS1, GYP6, HAP2, HAS1, HCA4, HCH1, HCS1, HEK2, HER1, HES1, HFA1, HHF1, HHT1, HIF1, HIS1, HIS3, HIS5,
HMF1, HMRA1, HMS1, HMS2, HNT1, HOC1, HOG1, HOM2, HOM3, HOR7, HOS3, HOS4, HRR25, HSC82, HSH49, HSL7, HSP12, HSP150, HSP32, HSP42, HSP82, HST3, HST4, HSV2, HTZ1,
HUR1, HVG1, HXK2, HXT6, HXT7, HYP2, IBA57, ICS3, ICY1, IDI1, IDP2, IES1, IES5, IES6, IFH1, IFM1, IGD1, IGO1, IKI1, IKS1, ILS1, ILV1, ILV2, ILV3, ILV5,
IME2, IME4, IMP3, IMP4, IRA2, IRC15, IRC19, IRC22, IRC23, IRC7, IRC8, ISA2, ISD11, ISU2, IZH4, JHD1, JID1, JJJ1, JJJ3, JSN1, KAE1, KAP114, KAR9, KDX1, KGD1,
KIC1, KIN1, KRE1, KRE33, KRE5, KRI1, KRS1, LAS1, LCB1, LDB18, LEO1, LEU1, LEU4, LGE1, LHS1, LIA1, LIP5, LOT5, LSM1, LSM4, LSM5, LSM7, LTV1, LUC7, LYS1,
LYS12, LYS9, MAK16, MAK21, MAL13, MAM1, MAP1, MCA1, MCM5, MCY1, MDH1, MDH2, MDJ1, MDL2, MDY2, MEC1, MEH1, MEP3, MES1, MET1, MET4, MET5, MET6, MF(ALPHA)2, MFB1,
MFG1, MIC26, MIC60, MIP6, MIR1, MIS1, MIX17, MKC7, MLC1, MLP2, MLS1, MMF1, MMP1, MMS1, MMS22, MND1, MNL1, MNP1, MNR2, MOB1, MOT2, MPC3, MPE1, MPH1, MPS3,
MRM2, MRP10, MRP13, MRP4, MRP8, MRPL10, MRPL19, MRPL22, MRPL23, MRPL39, MRPL51, MRPL9, MRPS17, MRPS28, MRT4, MSA2, MSC1, MSC7, MSK1, MSS116, MSS18, MSS4, MST27, MST28, MTD1,
MUB1, MUS81, MVD1, MYO1, MYO2, MYO4, NAB3, NAF1, NAM8, NAN1, NAP1, NAS6, NAT2, NCA3, NCE102, NCP1, NDD1, NDI1, NDT80, NEM1, NET1, NFS1, NGG1, NHP2, NHP6A,
NIC96, NIF3, NIP7, NIS1, NIT3, NMD3, NOB1, NOC4, NOP1, NOP12, NOP14, NOP15, NOP16, NOP4, NOP56, NOP6, NOP8, NOT5, NPC2, NPL3, NPL4, NPR2, NPR3, NPT1, NRT1,
NST1, NTG2, NUD1, NUG1, NUP116, NUP120, NUP157, NUP188, NUP192, NUP53, NUT1, NYV1, OAC1, OAF3, OCA4, OKP1, OLA1, OLE1, OMA1, OPY2, ORM1, ORM2, OSM1, OST1, OST4,
OST5, OTU2, OXA1, OYE2, PAC1, PAC10, PAI3, PAN3, PAR32, PCI8, PCL7, PCS60, PDC1, PDE1, PDH1, PDI1, PDR12, PDX3, PEP7, PET111, PET123, PEX27, PEX6, PEX8, PFK26,
PFY1, PGA2, PGC1, PGK1, PGM1, PGM2, PHB2, PHM8, PHO12, PHO3, PHO91, PHS1, PIB1, PIG1, PKH2, PKH3, PKR1, PLB3, PMA2, PMC1, PML39, PMP2, PMR1, PMT1, PMT6,
PMT7, PNC1, PNT1, POL2, POL3, POL32, POP1, PPH22, PPM2, PPN1, PRC1, PRE1, PRE3, PRE4, PRE9, PRM10, PRM5, PRM8, PRO2, PRO3, PRP2, PRP22, PRP43, PRP5, PRT1,
PRY1, PRY2, PSD1, PSR2, PSY4, PTK1, PTR3, PUF2, PUF3, PUF6, PUN1, PUP1, PUP3, PUS1, PWP1, PXR1, PYC2, PYK2, QDR2, RAD28, RAD5, RAD51, RAD59, RAD7, RAP1,
RAS1, RAT1, RBA50, RBG1, RBG2, RBL2, RCN1, RCR1, RCR2, RDL1, RDL2, REB1, REE1, REG1, RET2, REX3, RGL1, RGM1, RGT2, RHO2, RHO3, RIB4, RIM21, RIX7, RKM4,
RLI1, RME1, RML2, RMT2, RNA15, RNH201, RNR1, ROT2, RPA14, RPA34, RPB11, RPB2, RPB7, RPB9, RPC19, RPE1, RPL11B, RPL12A, RPL13B, RPL15B, RPL16B, RPL17A, RPL17B, RPL18B, RPL19A,
RPL20B, RPL22A, RPL23A, RPL23B, RPL26A, RPL2B, RPL3, RPL31A, RPL34A, RPL40A, RPL41A, RPL42A, RPL43A, RPL4A, RPL4B, RPL5, RPL6A, RPL6B, RPL7A, RPL7B, RPL8A, RPL8B, RPL9A, RPL9B, RPN12,
RPN14, RPN2, RPN5, RPN6, RPN9, RPO21, RPO31, RPO41, RPP0, RPS11A, RPS11B, RPS14A, RPS14B, RPS15, RPS18A, RPS19B, RPS20, RPS21A, RPS21B, RPS26A, RPS26B, RPS29A, RPS29B, RPS4B, RPS8B,
RPT1, RPT2, RPT4, RPT5, RRN11, RRN3, RRN6, RRP14, RRP36, RRP40, RRP6, RRT15, RSA1, RSB1, RSC2, RSC3, RSM10, RSM18, RSN1, RTC2, RTF1, RTK1, RTN1, RTP1, RTS2,
RTT107, RVB1, RVS167, RXT2, SAH1, SAM2, SAM3, SAM35, SAN1, SAP190, SAR1, SAS3, SBA1, SBH1, SBH2, SBP1, SCJ1, SCM4, SCT1, SCW10, SDH1, SDH5, SDH7, SDL1, SDP1,
SDS23, SDT1, SEC20, SEC23, SEC24, SEC26, SEC4, SEC61, SEC66, SEC8, SED5, SET1, SFK1, SFM1, SFP1, SGF73, SGN1, SGS1, SHE3, SHM2, SHP1, SHR3, SHS1, SIN3, SIP2,
SIP4, SIP5, SIS1, SIS2, SIT4, SKI3, SKI6, SKI7, SKP1, SLD5, SLM1, SLN1, SLT2, SMA1, SMD1, SMK1, SML1, SMP1, SMP3, SMT3, SMX3, SMY2, SNA2, SNC1, SNF1,
SNF11, SNF2, SNT309, SNU13, SOG2, SOL1, SOL3, SOR1, SPA2, SPB1, SPC24, SPC98, SPE2, SPG5, SPI1, SPN1, SPO16, SPO20, SPP2, SPS100, SPT20, SPT7, SRL1, SRL2, SRP21,
SRS2, SRX1, SRY1, SSA2, SSB1, SSF2, SSH1, STB4, STB6, STE18, STE20, STE23, STE24, STE5, STH1, STI1, STM1, STP2, STP4, SUB1, SUC2, SUI2, SUI3, SUM1, SUP45,
SUR7, SWC7, SWD3, SWH1, SWI1, SWI4, SWI5, TAD3, TAF11, TAF12, TAF2, TAM41, TAT2, TCO89, TCP1, TDA1, TDA6, TDH3, TEF1, TEF4, TFC6, THO1, THR1, TIF1, TIF3,
TIF34, TIF6, TIM11, TIM17, TIM23, TIM44, TIR2, TIR4, TKL1, TMA22, TNA1, TOA1, TOA2, TOD6, TOM1, TOM5, TOP1, TOR1, TOR2, TOS1, TOS6, TPA1, TPI1, TPM1, TPO3,
TRM1, TRP1, TRP2, TRP4, TRP5, TRZ1, TSA2, TUB1, TUB2, TUB3, TUB4, TUF1, TVP15, TY1A-A, TY1A-BL, TY1A-BR, TY1A-DR1, TY1A-DR2, TY1A-DR3, TY1A-DR5, TY1A-DR6, TY1A-ER1, TY1A-ER2, TY1A-GR1, TY1A-GR2,
TY1A-GR3, TY1A-H, TY1A-JR1, TY1A-JR2, TY1A-LR2, TY1A-LR3, TY1A-LR4, TY1A-ML1, TY1A-ML2, TY1A-MR1, TY1A-MR2, TY1A-NL1, TY1A-NL2, TY1A-OL, TY1A-PL, TY1B-A, TY1B-BR, TY1B-DR3, TY1B-ER1, TY1B-GR3, TY1B-H, TY1B-JR1, TY1B-JR2, TY1B-LR1, TY1B-ML2,
TY1B-MR1, TY1B-MR2, TY1B-OL, TY1B-PL, TY1B-PR2, TY2A-C, TY2A-DR1, TY2A-DR2, TY2A-DR3, TY2A-F, TY2A-GR2, TY2A-LR1, TY2A-OR1, TY2A-OR2, TY2B-DR1, TY2B-GR2, TY2B-LR1, TY2B-OR1, TY2B-OR2, TY3A-G, TY3B-G, TY4A-H, TYE7, TYS1, UBA3,
UBC1, UBC4, UBC8, UBI4, UBP10, UBR1, UBS1, UBX6, UCC1, UFD4, UFE1, UIP3, ULS1, UME6, UMP1, URA3, URC2, URE2, URK1, UTH1, UTP25, UTP9, UTR4, VAC8, VEL1,
VHR2, VID24, VMA10, VMA13, VMA16, VMA2, VMA22, VMA3, VOA1, VPH2, VPS13, VPS53, VPS62, VPS63, VPS64, VPS68, VPS71, VRG4, VTC1, WHI3, WHI4, WTM1, WWM1, XKS1, YAP1,
YAP1802, YBT1, YEF3, YEH1, YET1, YET2, YET3, YGP1, YHB1, YHC1, YIF1, YIH1, YIP1, YIP4, YKE4, YOP1, YPC1, YPK9, YPQ1, YPS1, YPT1, YPT11, YPT31, YPT6, YPT7,
YRA2, YRF1-1, YRF1-3, YRF1-5, YRF1-6, YRO2, YSH1, YTA12, YTM1, YUH1, ZAP1, ZEO1, ZPR1, ZRG17, ZRG8, ZTA1, ZUO1, ZWF1
